# CXXC4 (CXXC finger protein 4)

Organism: Homo sapiens
Source: ChEA3 tissue library, cervix
Content: genes co-expressed with the factor in samples of this tissue

Co-expressed genes (300):
PRICKLE1 ZNF608 TSPAN33 ATP6V0E2 MLIP TP53TG3 AC090774.2 CYP4F22 KCNJ4 SALL2 RP11-344E13.1 RP11-146E13.5 KCNQ2 ENHO MAPK8IP1 TTC3P1 HOXB4 MFAP3L HOXB2 SMO UNC119B APBB2 FERD3L FAM184A SNRPCP3
ERICH3 SLC22A31 LRRC8B RGS5 ERICH2 LRRC4B RFPL2 SPDYE12 TP53TG3D TET1 TNNI3K CPSF1P1 SEPTIN3 MOCS1 GRIK3 ISL1 CA7 CH17-13I23.3 NRG2 AC027612.6 AC244489.1 RAB6C-AS1 SELENON BRWD1P2 RP11-746M1.2
RP11-611L7.2 RP1-152L7.5 CNTFR ZNF512 TBC1D14 RHOXF1P3 NOS2 NPIPA8 TPBGL ERICH6 NBEAP3 PPP1R3A RHOXF1P1 AC097374.2 DUXAP8 ANKRD20A17P RFPL1 AC010731.4 CFAP47 FAM90A26 TEX21P VASH1 SCAMP1 ZFP90 ETNK2
LA16C-306E5.2 SMIM10L2A CCL27 KCNIP4 IL9R NKD1 C16orf46 TSTD3P BBOF1 RP11-553K23.2 UGT2B7 RP11-454P7.3 RP11-204M4.2 ZCCHC18 RP11-89K11.1 THBS4 NBPF3 RP11-611O2.3 HOXB3 ADGRF5 FAR2P2 SRD5A3 TDH RP11-478C6.2 TMEM191B
FAM86B2 CYP4F25P CSNK1G1 ZCCHC12 PTCHD3P1 AC007389.1 AC010547.9 RP11-690I21.3 RPSAP41 TMC3 RP11-318K12.3 HSD3BP5 ULK4P3 RP11-453E17.3 GALNT11 FGFR3P5 ENO4 TPTE2P1 ERLEC1P1 ZNF423 TBC1D26 FOXD3 LA16C-60H5.7 GNRHR YTHDF3
EDN3 SEPTIN14P19 FAM91A3P FXYD6 NUDT3 RP11-266K4.1 PRAC2 XX-CR54.1 REP15 FAM187B2P GS1-259H13.13 RAB28P5 SERGEF RP11-262H14.11 RP11-1277A3.2 MIPEPP3 RP11-81A22.5 AC092835.2 IQUB WEE2 NRXN1 FAM90A2P ASXL3 MYOT RP11-77K12.5
PCBP3 AC093724.2 RP13-33H18.1 SMURF2P1 STAB2 BTNL10P MTTP RP13-726E6.2 SMAD1 AC213203.1 GCSHP3 CTD-2313N18.7 CALCB DEFB109D UBE2Q2P16 SUGT1P1 TRIM26BP OR6E1P FAM90A1 NUS1P2 TMEM191A RP11-586K12.13 RP11-182J1.14 RP11-844P9.2 RP11-123K3.4
XKR7 RP11-848P1.9 RP1-131F15.2 RP11-73B2.6 AP002884.2 RP11-369J21.13 IGSF22 CA3 RP11-795F19.5 RP11-763B22.3 OR2C3 GUCY2C UBE2Q2P6 DEFB109A AC090958.5 ZNF550 SSPOP OR5BA1P FIGNL2 AC018804.6 PFN1P6 DSG1 RFLNA RP11-211N8.3 RP11-340E6.1
NUPR2 DPYS ADH1A KLRA1P INHCAP RP11-74M13.5 CDRT15 SMIM10L2B CTXN2 MUC3A GLUD2 RP11-301M17.1 IDSP1 GXYLT1P4 RIMBP2 ZNF705A RFX4 UGT2A3 RP11-495P10.10 PFN1P8 OR8B10P ACSM5 CLDN34 PGBD4P3 CSPG4P5
FABP5P7 AC007875.2 KRTDAP AC027682.1 RP11-141C7.2 RP11-206L10.8 PDZRN4 RP11-522B15.6 RP11-303G3.6 PLGLB2 FAM90A24 RP11-903H12.5 NTF3 AC009120.3 AC023908.1 RP11-50E11.2 CDX1 CCDC196 RP11-113C12.4 ACSM1 ACR CSPG4P11 RP11-475I24.9 KIF28P RTL1
CFAP99 CTD-2547E10.6 OR5BK1P HMGB1P35 MYCN H3-7 PDE4DIPP4 TEX26 GPAA1P1 RP11-505K9.4 RP11-119J18.1 PFN1P4 LMOD1 RNY4P13 DEFB109B BMS1P21 ADH1C RP11-113D6.10 UPK1A PGAM2 RP11-885B4.2 AC055876.1 CTD-2666L21.1 RP11-65B7.2 PPP1R2P1
TRGV2 H3P4 AC016582.2 EVX1 TRBV27 CLVS2 FXYD6-FXYD2 RP11-508N22.9 LAMP5 CYP2G1P RP11-481L19.2 PTP4A1P6 MGAM2 RP11-433C9.3 PPP1R2P2 ANKRD62P1 RP11-98L12.2 AC004381.8 LINC02881 UBE2Q2P11 RP11-481L19.3 RP11-100G15.10 CTD-2285G11.1 ARSL HMGN2P15
